# presynapse organization

Organism: Rattus norvegicus
Source: Gene Ontology annotations
Aspect: biological process
Evidence codes: IEA electronic annotation; ISO sequence orthology

A process that is carried out at the cellular level which results in the assembly, arrangement of constituent parts, or disassembly of a presynapse.

Genes annotated directly (3):
- C5ar1 (complement C5a receptor 1): involved in, ISO
- Ppfia2 (PPFI scaffold protein A2): involved in, IEA
- Map1a (microtubule-associated protein 1A): involved in, IEA

Further genes annotated to more specific terms (30):
- Arhgef7 (Rho guanine nucleotide exchange factor 7)
- Bsn (bassoon (presynaptic cytomatrix protein))
- Cadm1 (cell adhesion molecule 1)
- Cap2 (cyclase associated actin cytoskeleton regulatory protein 2)
- Chd4 (chromodomain helicase DNA binding protein 4)
- Clasp2 (cytoplasmic linker associated protein 2)
- Cntn5 (contactin 5)
- Daam1 (dishevelled associated activator of morphogenesis 1)
- Dvl1 (dishevelled segment polarity protein 1)
- Efnb1 (ephrin B1)
- Efnb2 (ephrin B2)
- Fzd5 (frizzled class receptor 5)
- Il1rapl1 (interleukin 1 receptor accessory protein-like 1)
- Lrp4 (LDL receptor related protein 4)
- Mdga1 (MAM domain containing glycosylphosphatidylinositol anchor 1)
- Nlgn1 (neuroligin 1)
- Nlgn2 (neuroligin 2)
- Nlgn3 (neuroligin 3)
- Nrxn1 (neurexin 1)
- Pcdh17 (protocadherin 17)
- Pclo (piccolo (presynaptic cytomatrix protein))
- Pfn2 (profilin 2)
- Pls3 (plastin 3)
- Pten (phosphatase and tensin homolog)
- Ptprd (protein tyrosine phosphatase, receptor type, D)
- Ptprs (protein tyrosine phosphatase, receptor type, S)
- Sdcbp (syndecan binding protein)
- Slitrk3 (SLIT and NTRK-like family, member 3)
- Snapin (SNAP-associated protein)
- Tln2 (talin 2)

Identifier: GO:0099172
Synonyms: presynapse development; presynapse organisation
Parent terms: is a cellular component organization; part of synapse organization
Child terms with annotated genes: terminal button organization (5); presynapse assembly (20); presynaptic cytoskeleton organization (8)
